# dnapk

Organism: Homo sapiens
Source: Harmonizome dataset GeneRIF Biological Term Annotations
Set type: biological term
Association: gene-biological term associations from literature-supported statements describing functions of genes
Measurement: association by literature curation

Genes (54):
H2AX, SMARCAL1, AKT1, DHX9, NCOA6, ATR, XRCC4, POLQ, MYO18A, HSP90AA2P, UVRAG, XRCC6, PRKCE, SP1, NR4A2, PRKACA, RPA1, LIG4, EGFR, EZH2, NFKB1, TDP1, DTNBP1, C1D, ATM,
PPP6C, GOLPH3, CHEK2, ESR1, NHEJ1, RPA2, DCLRE1C, CHEK1, RAPGEF3, SSRP1, TCF7L2, ABL1, SIRT6, PRKDC, VCAM1, PARP1, DEAF1, WRN, ETS1, PARD3, HNRNPU, CENPF, PNKP, XRCC5, TET1,
TNF, TP53, CCNE1, ALOX15
